Disease: Poikilocytosis
Species: Homo sapiens
Database: DisGeNET, all sources
UMLS: C0221281
Class: Finding

Score 0.1 to 0.3 (14):
- CALR (calreticulin)
- G6PD (glucose-6-phosphate dehydrogenase)
- GATA1 (GATA binding protein 1)
- JAK2 (Janus kinase 2)
- MPL (MPL proto-oncogene, thrombopoietin receptor)
- PKLR (pyruvate kinase L/R)
- UMPS (uridine monophosphate synthetase)
- CASK (calcium/calmodulin dependent serine protein kinase)
- KIF23 (kinesin family member 23)
- TET2 (tet methylcytosine dioxygenase 2)
- STEAP3 (STEAP3 metalloreductase)
- CDIN1 (CDAN1 interacting nuclease 1)
- CDAN1 (codanin 1)
- TMPRSS6 (transmembrane serine protease 6)
